Organism: Rattus norvegicus
Source: Rat Genome Database disease ontology annotations
Evidence codes: ISO sequence orthology

Genes annotated directly (3):
- Ccl7 (C-C motif chemokine ligand 7): ISO PMID:20646081
- Ccr2 (C-C motif chemokine receptor 2): ISO PMID:16101967
- Ccr3 (C-C motif chemokine receptor 3): ISO PMID:11683586

Disease: periapical granuloma
Chronic nonsuppurative inflammation of periapical tissue resulting from irritation following pulp disease or endodontic treatment.
Identifier: DOID:4617
Synonyms: apical granuloma; chronic nonsuppurative apical periodontitis; chronic nonsuppurative periapical periodontitis; Dental Granuloma; Dental Granulomas; Periapical Granulomas
Parent terms: is a periapical periodontitis
